Phenotype: P granule degradation defective
Species: Caenorhabditis elegans
Database: WormBase phenotype annotations
Description: The selective elimination of P granule components and subsequent aggregation of degraded components into PGL granules is disrupted.
Identifier: WBPhenotype:0002158
Parent terms: is a P granule abnormal

Genes whose perturbation gives this phenotype (1):
- prmt-1 (Protein arginine N-methyltransferase 1): (allele) WBPaper00044350
